Fibroblast reticular cell, Spleen
Mus musculus, CellMarker 2.0

Papers: Immunological and Pathological Landscape of Dengue Serotypes 1-4 Infections in Immune-Competent Mice. Frontiers in immunology 2021 (PMID 34168651)
Tissue: Spleen
Condition: normal

Marker genes (1):
- ER-TR7: experiment (PMID 34168651)
